# DONITRIPTAN

Organism: Homo sapiens
Source: Probes & Drugs

Targets (9):
- HTR2A (5-hydroxytryptamine receptor 2A): agonist; biochemical pActivity 6.7
- HTR5A (5-hydroxytryptamine receptor 5A): agonist; biochemical pActivity 6.1
- HTR6 (5-hydroxytryptamine receptor 6): partial agonist; biochemical pActivity 5.6
- HTR1B (5-hydroxytryptamine receptor 1B): modulator, agonist, partial agonist; biochemical pActivity 9.4; drug target
- PTGDR2 (prostaglandin D2 receptor 2): antagonist; drug target
- HTR1F (5-hydroxytryptamine receptor 1F): agonist; biochemical pActivity 5.5
- HTR1E (5-hydroxytryptamine receptor 1E): agonist; biochemical pActivity 5.9
- HTR1D (5-hydroxytryptamine receptor 1D): agonist, modulator; biochemical pActivity 9.3
- HTR1A (5-hydroxytryptamine receptor 1A): agonist; biochemical pActivity 7.6
